# Immunoglobulin a deficiency

Organism: Homo sapiens
Source: miEAA, MNDR precursor

microRNAs (3):
- hsa-mir-200a
- hsa-mir-429
- hsa-mir-200b
